# postsynapse (GO:0098794)

Organism: Rattus norvegicus
Source: miEAA, GO Annotations indirect mature

microRNAs (15):
- rno-miR-141-3p
- rno-miR-195-5p
- rno-miR-378a-3p
- rno-miR-26a-5p
- rno-miR-128-3p
- rno-miR-17-5p
- rno-miR-450a-5p
- rno-miR-499-5p
- rno-miR-1-3p
- rno-miR-320-3p
- rno-miR-146a-5p
- rno-miR-133a-5p
- rno-miR-124-3p
- rno-miR-132-3p
- rno-miR-139-5p
